Organism: Canis lupus familiaris
Source: Gene Ontology annotations
Aspect: molecular function
Evidence codes: IEA electronic annotation

Genes annotated directly (1):
- GANAB (glucosidase II alpha subunit): enables, IEA

GO term: Glc2Man9GlcNAc2 oligosaccharide glucosidase activity
Catalysis of the reaction: Glc(2)Man(9)GlcNAc(2)-[protein] + H2O = GlcMan(9)GlcNAc(2)-[protein] + beta-D-glucopyranose.
Identifier: GO:0106407
Parent terms: is a alpha-glucosidase activity
